Organism: Homo sapiens
Source: Gene Ontology annotations
Aspect: biological process
Evidence codes: IDA direct assay; IMP mutant phenotype

Genes annotated directly (2):
- GBP7 (guanylate binding protein 7): involved in, IMP PMID:33408175
- MIR29B1 (microRNA 29b-1): acts upstream of, IDA (has input IFNL1; occurs in peripheral blood mononuclear cell) PMID:23729669

GO term: negative regulation of type III interferon production
Any process that stops, prevents, or reduces the frequency, rate, or extent of type III interferon production. Interferon lambda is the only member of the type III interferon found so far.
Identifier: GO:0034345
Synonyms: down regulation of type III interferon production; down-regulation of type III interferon production; downregulation of type III interferon production; negative regulation of type III IFN production
Parent terms: is a negative regulation of cytokine production; is a regulation of type III interferon production
Regulates: negatively regulates type III interferon production
